Set: Disorders of tooth development
Species: Homo sapiens
Database: Enrichr library PheWeb 2019
Set type: genes mapped to variants associated with a trait
Resource: http://pheweb.sph.umich.edu/

Genes (17):
ASB9, CAB39, CTDSPL2, ENSG00000204003, EPB42, FRMD5, FUT8, GPR26, KCNQ1, KLF12, NRXN1, OR4D6, PATL2, PCDH18, PDIA3, RASEF, TTC8
